GO term: pseudophosphatase activity
Species: Mus musculus
Database: Gene Ontology annotations
Description: Maintains the phosphorylation state of certain molecules by associating with them and preventing them from associating with active phosphatases, and thus inhibiting the enzyme activity without interacting with the enzyme. Often pertains to proteins belonging to dual-specificity phosphatase family but lacking critical active site residues.
Identifier: GO:0001691
Parent terms: is a phosphatase inhibitor activity
Aspect: molecular function
Evidence codes: ISO sequence orthology; TAS traceable author statement

Genes annotated directly (3):
- Styxl1 (serine/threonine/tyrosine interacting-like 1): enables, ISO
- Sbf1 (SET binding factor 1): enables, TAS PMID:11994405
- Styx (serine/threonine/tyrosine interaction protein): enables, ISO
